# pressure

Organism: Homo sapiens
Source: Harmonizome dataset GeneRIF Biological Term Annotations
Set type: biological term
Association: gene-biological term associations from literature-supported statements describing functions of genes
Measurement: association by literature curation

Genes (464):
ABCA1, ABCB1, ABCC9, ABCG2, ACE, ACE2, ACSM3, ADA, ADAMTS16, ADD1, ADD2, ADD3, ADH1B, ADIPOQ, ADM, ADM2, ADORA2A, ADRA1A, ADRA2A, ADRA2B, ADRA2C, ADRB1, ADRB2, AGER, AGT,
AGTR1, AGTR2, AGXT2, AHR, AHSG, AKAP10, AKAP13, AKT1, AKT2, ALAD, ALDH1B1, ALDH2, ANGPT2, ANGPT4, ANGPTL7, ANKK1, ANPEP, AOC3, APLN, APLNR, APOA1, APOA4, APOA5, APOB, APOBEC3G,
APOC3, APOE, APOL1, APP, AQP1, AQP2, AQP4, AR, ARHGEF25, ARSG, ASIC3, ATP1B1, ATP2A2, ATP2B1, ATP6AP2, ATXN3, AVP, AVPR1A, B2M, BDKRB1, BDKRB2, BDNF, BMPR1A, BMPR2, BRCA1,
BTN2A1, CACNB2, CALCA, CALR, CASQ1, CAV1, CCL2, CCN2, CCR2, CD36, CD4, CD40LG, CD44, CDC42, CDH13, CDK5RAP3, CDKN1B, CDKN2B-AS1, CETP, CFLAR, CHGA, CHGB, CHN1, CHRM2, CHRM3,
CHRNA3, CHRNA5, CHRNB4, CHRNG, CLCNKB, CMA1, CMYA5, COCH, COL18A1, COMT, CORIN, CP, CPB2, CRP, CSK, CSMD1, CST3, CSTB, CTF1, CTH, CTSK, CUL3, CXCL5, CXCL8, CYBA,
CYP11A1, CYP11B2, CYP17A1, CYP19A1, CYP1A1, CYP1A2, CYP1B1, CYP26A1, CYP2C9, CYP2D6, CYP2J2, CYP3A4, CYP3A5, CYP4A11, DBH, DDAH2, DGAT1, DIO2, DRD1, DRD2, DRD4, E2F2, ECE1, EDN1, EDNRA,
EEF2, EGFR, EMILIN1, ENG, ENPEP, ENPP1, EPHX1, EPO, ERAP1, ERAP2, ESR1, ESR2, ESRRG, F2, F7, F8, F8A1, FABP2, FABP4, FAS, FBLN2, FBN1, FBXW7-AS1, FGF1, FGF2,
FHL1, FTO, G6PD, GABRA6, GAS7, GCG, GGT1, GGT2P, GH1, GHR, GHRL, GHSR, GIPR, GLCCI1, GLRA1, GLRA2, GNA11, GNA12, GNAS, GNB3, GPR25, GRK2, GRK3, GRK4, GRK5,
GSK3B, GSTM1, GSTP1, GSTT1, H19, HBA1, HBB, HCRT, HGF, HIF1A, HLA-B, HLA-DRB1, HMGCR, HMOX1, HPX, HSD11B1, HSD11B2, HSF1, HSP90AA1, IAPP, ICA1, ICAM1, IFNL3, IGF1, IGF2,
IGFBP1, IGFBP3, IL10, IL18, IL1B, IL23A, IL6, IL6ST, INS, INSR, ITGA5, ITGB1, ITGB3, ITLN1, JUN, KCNJ1, KCNJ8, KCNK3, KCNK9, KCNMB1, KIR2DL2, KL, KLHL3, KNG1, LCN2,
LEP, LEPR, LGALS2, LIPG, LITAF, LMO2, LMX1B, LNPEP, LPIN1, LPL, LTF, LYZ, MAPK1, MAPK14, MAPK7, MAPK8, MAPK8IP3, MAPT, MC3R, MC4R, MDM2, MDM4, MIR124-1, MIR135A1, MIR146A,
MIR155, MIR200C, MIR325, MIR499A, MMP2, MMP3, MMP9, MT-ND2, MTHFR, MTNR1B, MTOR, MTR, MUC16, MUC5AC, MVB12B, MYH2, MYOC, NAMPT, NEDD4L, NEWENTRY, NFAT5, NFE2L2, NFKB1, NGF, NISCH,
NLRP6, NOS2, NOS3, NPPA, NPPB, NPR3, NPY, NPY1R, NPY2R, NR3C1, NR3C2, NR4A2, OLR1, OPA1, OPRD1, OPRK1, OPRM1, OPTN, OXSR1, P2RX4, P2RX7, P2RY6, PCSK1, PCSK9, PDC,
PDE4D, PDE5A, PDGFD, PF4, PFN1, PGF, PIEZO1, PIK3CA, PLCG1, PLEKHA7, PLG, PLN, PMP22, PON1, POSTN, PPARG, PPARGC1A, PPARGC1B, PPBP, PPP2R5E, PRL, PRLHR, PRNP, PRSS8, PTGER4,
PTGS2, PTH, PTK2, PTX3, PXN, RAP1B, RB1, RBP4, RELA, REN, RETN, RGS2, RGS5, RLN1, RNF213, RNLS, ROCK2, ROS1, RPS21, RTN4, S100A1, SCNN1A, SCNN1B, SCNN1G, SELE,
SERPINE1, SERPINF1, SFMBT1, SGK1, SHBG, SKP2, SLC12A1, SLC12A2, SLC12A3, SLC19A1, SLC22A2, SLC26A4, SLC2A9, SLC34A2, SLC4A1, SLC4A5, SLC6A2, SLC6A3, SLC6A4, SLC9A1, SLCO1B1, SNCA, SOCS1, SOCS3, SOD1,
SPINT2, SPX, SRC, SRD5A1, SRD5A2, STAT3, STK39, STRN, TAP1, TCF7L2, TCN2, TF, TFPI, TGFB1, TH, THBS1, THPO, THRA, TIMP2, TIRAP, TLN1, TLN2, TLR2, TLR4, TLR6,
TLR9, TMCO1, TMSB4X, TNF, TNFRSF11B, TNFRSF1A, TNFRSF1B, TNNI3, TNNT1, TNNT2, TP53, TRAP1, TRPC2, TRPC3, TRPC6, TRPM7, TSHR, TSLP, TTR, TXN, UBC, UBP1, UCP1, UCP3, UMOD,
UTS2, UTS2B, UTS2R, VCAM1, VEGFA, VEGFD, VIPR1, VNN1, VWF, WNK1, WNK4, XAF1, XDH, XYLT1
